Disease: congenital variant of Rett syndrome
Species: Rattus norvegicus
Database: Rat Genome Database disease ontology annotations
Description: A pervasive developmental disorder characterized by microcephaly, developmental delay, severe cognitive disabilities, early-onset dyskinesia and hyperkinetic movements, stereotypies, epilepsy, and cerebral malformation that has material basis in heterozygous mutation in the FOXG1 gene on chromosome 14q13, encoding forkhead box protein G1.
Identifier: DOID:0070657
Synonyms: atypical Rett syndrome; FOXG1 DISORDER; FOXG1-RELATED CONDITION; FOXG1-RELATED DISORDERS; FOXG1 syndrome; Rett syndrome, congenital variant
Parent terms: is a autosomal dominant disease; is a pervasive developmental disorder; is a Rett syndrome
Evidence codes: ISO sequence orthology; ISS sequence or structural similarity

Genes annotated directly (4):
- Cdkl5 (cyclin-dependent kinase-like 5): ISO from ClinVar PMID:15492925
- Foxg1 (forkhead box G1): ISO from OMIM; ISO from ClinVar PMID:18414213; ISS from MouseDO
- Mecp2 (methyl CpG binding protein 2): ISO from ClinVar PMID:11283202
- Smc1a (structural maintenance of chromosomes 1A): ISO from ClinVar PMID:25741868
